immunoglobulin V(D)J recombination (GO:0033152)
Mus musculus, miEAA, GO Annotations indirect mature

microRNAs (20):
mmu-miR-324-3p mmu-miR-129-5p mmu-miR-124-3p mmu-miR-344f-3p mmu-miR-17-5p mmu-miR-34b-5p mmu-miR-223-3p mmu-miR-328-3p mmu-miR-181a-5p mmu-miR-1897-5p mmu-miR-362-3p mmu-miR-128-3p mmu-miR-335-3p mmu-miR-34a-5p mmu-miR-5101 mmu-miR-329-3p mmu-miR-211-5p mmu-miR-425-5p mmu-miR-686 mmu-miR-692
